EMC3
Homo sapiens, miEAA, miRTarBase mature

microRNAs (71):
hsa-miR-122-5p hsa-miR-1245b-3p hsa-miR-1277-5p hsa-miR-128-3p hsa-miR-1307-3p hsa-miR-1343-3p hsa-miR-143-5p hsa-miR-150-5p hsa-miR-186-3p hsa-miR-190a-3p hsa-miR-1972 hsa-miR-214-5p hsa-miR-216a-3p hsa-miR-24-3p hsa-miR-26b-5p hsa-miR-30a-3p hsa-miR-30d-3p hsa-miR-30e-3p hsa-miR-3135b hsa-miR-3187-3p hsa-miR-335-3p hsa-miR-3652 hsa-miR-3681-3p hsa-miR-375-3p hsa-miR-3942-3p
hsa-miR-4269 hsa-miR-4284 hsa-miR-4423-5p hsa-miR-4430 hsa-miR-4435 hsa-miR-4534 hsa-miR-4638-5p hsa-miR-4639-3p hsa-miR-4645-5p hsa-miR-4653-3p hsa-miR-4668-3p hsa-miR-4673 hsa-miR-4701-5p hsa-miR-4755-3p hsa-miR-5011-5p hsa-miR-504-3p hsa-miR-5089-5p hsa-miR-5100 hsa-miR-548s hsa-miR-5582-5p hsa-miR-564 hsa-miR-5693 hsa-miR-5698 hsa-miR-588 hsa-miR-619-5p
hsa-miR-6499-3p hsa-miR-6501-5p hsa-miR-6506-5p hsa-miR-6514-3p hsa-miR-6514-5p hsa-miR-6715b-5p hsa-miR-6741-3p hsa-miR-6742-3p hsa-miR-6778-3p hsa-miR-6783-3p hsa-miR-6794-3p hsa-miR-6811-3p hsa-miR-6847-3p hsa-miR-6852-5p hsa-miR-6895-5p hsa-miR-744-3p hsa-miR-7977 hsa-miR-8063 hsa-miR-8082 hsa-miR-891a-3p hsa-miR-939-3p
